# colon

Organism: Homo sapiens
Source: Harmonizome dataset GTEx Tissue Gene Expression Profiles
Set type: tissue
Association: gene-tissue associations by differential expression of gene across tissues
Measurement: gene expression by RNA-seq

The part of the large intestine that extends from the cecum to the rectum. (BRENDA Tissue and Enzyme Source Ontology, BTO_0000269)

High expression (1317):
ETHE1, OTOP2, NRARP, NOX1, GAL3ST2, MS4A12, DCTPP1, CA7, CA1, SIRT6, NXPE1, NXPE4, HNRNPA1P26, SATB2-AS1, SATB2, CNNM4, RPL10L, PEX26, SELENBP1, BEST2, SLC26A2, LETM1, INSL5, SIRAL1, SPMIP10,
OR13Z2P, SQOR, BEST4, MUC12, MIER3, CASP6, CEACAM7, PIGZ, SRI, RXFP4, FRYL, COX6B2, PLGRKT, ZG16, GPA33, KRT8P33, CPT1A, SLC67A1-AS, C5orf52, SLC26A3, HNRNPAB, OR55B1P, SF3B4, CALML4, CASP7,
CABP2, LGALS4, TMSB4XP3, AHCYL2, ABHD3, RNA5SP352, FOXH1, TRPM6, MPND, SLC35A3, ATP23, FSIP2, NXPE2, CDKN2B-AS1, PLEKHJ1, LINC01559, TMEM54, NANS, NTSR1, P2RX4, SIAE, HOXB-AS4, EEF1A1P28, CTNNA1P1, CDX2,
FKBP4P1, CES3, PYY, TRPM4, AP3S2, LRRC19, MTMR11, PRXL2B, FBXL6, PLA2G10, URAD, SETD9, SNX15, LEFTY1, CLN3, CAPN5, CDX1, TDRD7, NPY4R, AP5M1, RAVER2, MTM1, L1TD1, SCML2P1, TDP2,
FHIP1B, KRT20, LRRIQ4, GSKIP, ANKDD1B, MAPKAPK5, C6orf136, CANT1, NEO1, EPHB2, AIFM3, FCGBP, OMP, LINC00668, CDC42EP5, RETNLB, TPSG1, UGT1A10, PTGDR, HEPH, UBE2A, ITM2C, AXDND1, HECTD3, MRPS5,
CEACAM5, CDH17, PDE8A, FOXL3-OT1, C11orf42, MAZ, TMEM220-AS1, DNM2, REP15, FAM120A, PCSK7, NCBP2AS2, B4GALNT2, UGT2B17, ISX, SOX30, COXFA4L3, PDSS1, SAMD13, PRELID2, QARS, SULT1B1, MAB21L2, ATOH1, FASTKD4,
PPP1R14D, SH2D7, PDE9A, KRT12, NSD2, YBX2, PRR15, HHLA2, DNM1P17, ABR, FABP1, FARP2, BPNT1, TSPAN8, BICDL3P, GOLPH3L, NAT1, RPL9P28, ENTPD5, PHGR1, BCL2L15, EPHA10, LYPD8, NOVA1-DT, MUC2,
GALNT12, HOXB9, DDX60, HTR3E, DPP3, UGT1A13P, SLC26A6, DGKQ, GALNT8, GUCA2B, HPDL, OR56B4, PHLPP2, FZD5, MIR147B, CD2AP, ALG1L15P, KRT8P35, LRR1, NT5DC3, SH2D6, ALG1L5P, CLCA1, LGALS3, RPS4XP7,
PKIB, TMEM236, DYRK2, ANKS4B, SPATA31E1, HNRNPA1P17, OR8D1, ACSS2, ZNF768, LRRC31, HDAC1, ARRDC4, MGAT4B, TERC, OR52W1, EFL1, DHRS11, KRT8P45, TOR1B, CHMP4B, NKX3-2, CDK8, FUCA1, HEPACAM2, SLC25A5-AS1,
DOLPP1, STMN1P1, FAM162A, NUTM1, GPR35, FASTKD1, HSD11B2, UGDH, BAK1, ST14, ST6GALNAC1, TMEM238, TRIM31, KCTD5, CASC16, F2RL1, ATP8B1, XK, CHST5, EPS8L3, MIR192, C1QTNF12, TMEM89, PPARGC1B, B3GNT6,
LPCAT4, DQX1, TCP10L3, ANKRD40CL, SPAG1, FAR2, SCAMP2, TUBAL3, SLC25A5, PDCD10, GUCY2C, MRPL11, SLC35D2, NHERF4, BRPF3, VIL1, ZNF575, IHH, SEMA4G, UGT2A3, TMEM131, TBX10, TRABD2A, MYB, SUCLG2P2,
PLS1, MUC13, HMGN1P7, PAX4, SLC33A2, ADTRP, GBA2, CA2, EFNA2, R3HDML, NANOGP9, ADORA2B, MAPK3, MIR194-2, MOGAT3, CEACAM1, MIR3150B, TSPAN3, SUCLG2, VIP, VILL, CHRNA5, MCU, CLRN3, PRORY,
SNORC, MACIR, CCDC14, TMEM168, MAVS, DHRS9, TNFRSF11A, GPR15LG, GNA11, ADAMDEC1, TLDC2, SNRPFP4, GMDS, PRR5L, COX6A1P2, MUC4, ASB7, HAND1, ENTPD8, GNE, CHP2, ATP10B, LRIT2, BCL2L14, NPSR1,
SLC35B3, MIR608, UGT1A8, FOXD2, TFF3, MVP, FAM86LP, TAS2R38, CCL8, RSL24D1P1, CLDN23, LRRC75A, PARS2, CEP170B, PRELID3B, BRI3BP, NANOGP10, ABCC13, CA4, MYB-AS1, TMEM170A, GOLIM4, SLC51B, SURF6, RNA5SP434,
HSPA8P3, NR3C2, LANCL3, B3GALT5, CASC9, RPL15P21, TTLL6, CCDC112, BAK1P1, NOS2, MRPL35, MISP, SLC52A2, AK3P4, MIR4721, BTNL3, CC2D1A, NEU4, TAS2R62P, PLA2G2C, TMEM238L, AOC1, CASP5, SYDE2, ZNF91,
GUCA2A, ATG4D, KRT8P3, STIL, STAP2, SCO1, TMEM250, NEUROG3, TST, TRIM15, GDE1, PRPH, PPP1R13B-DT, GDPD3, TUFM, PANK3, MTIF2, TMEM141, KRT8, SLC35G1, ANO9, MRPL21, KLK15, PHF7, TMIGD1,
LINC00501, OSBPL7, SLC35D1, MYO7B, LINC00114, LSR, ZZEF1, BRCC3, MIR1199, HOXB7, HTR4, ETNK1, STRA13, DHDDS, BEND3, PTGDR2, LGALS9C, ARR3, AKAP19, COX6A1, LINC00974, CISD3, SLC25A24, ACTL8, HSBP1L1,
FFAR4, CMAS, AQP8, NR2F6, CES2, PREP, FOXD2-AS1, NBPF7P, TMEM183A, TLX2, DOK4, UGT2B29P, LGALS9, ZACN, B4GALT4, KLC4, RHOQP1, NAAA, MYO1A, SLC39A4, MYO1D, SLC6A7, SLC67A2, FBXL14, CDHR5,
GALR2, PIGCP2, ENPP7P11, MEP1A, ZNF799, NMNAT1, SOCS6, AXIN1, SPINK4, CLCN2, CCNYL1, ADH1C, SYNPR-AS1, FABP2, TMEM253, SI, DEFA6, DEFA5, MEP1B, ALPI, KRTAP4-1, TM4SF20, UGT2B10, HMGN2P46, ZBTB7B,
LCT, IL37, MUC17, USP12, OR6M1, C11orf86, HOXB5, TRPC7-AS1, UBE2L2, B3GNT7, LLGL2, GSDMB, TMEM72, NARS1, SLC9A2, ALDH18A1, ZBTB7A, ANO7, BAIAP2L2, ARHGEF39, TLCD2, APOBEC1, SLC36A1, RPS29P12, RPS4XP8,
MKRN1, NUDT15, NPM1P32, TOMM40, IDH3B, CLDN7, DSG2, TBPL2, TOMM40L, USH1C, BTNL8, ATP5PB, CDHR1, IMPA1, ZNF124, SLC67A1, ZCCHC10, SLC50A1, MAD2L1BP, OR6T1, ACOD1, HK2P1, PHOX2B, SLC25A5P5, RNPEP,
HAVCR1, CCL15, SLAMF6P1, MLXIP, CLCA4, GUCY2GP, PAQR8, TMEM44, OXNAD1, FAM3D, PIGR, RGP1, CCL11, PDE6A, MPST, PIRT, MRPS35, SDCBP2, EEF1A1P42, GGH, CASP3, KIAA2013, GCNT3, DENND1B, LINC00424,
TOMM22, OR10G4, CHAT, TRIM40, TSPAN1, HK2, DARS2, ZDHHC23, BDH1, ABHD17C, GPT, RBMY2TP, FAT1, MID1, TINAG, MOGAT2, ACTBP9, DUSP21, SPPL2A, UGT2B15, HOXB-AS3, RPL18P10, MTRES1, SLC9A3, AMN,
RNVU1-19, MIR559, OPN3, MRPL13, PLAAT2, SNORA53, BSG, HACL2, SLC17A4, LGR4, ASL, PMM2, ATP7B, EIF4E2, MYH14, LCN15, ANXA13, ACSL5, GIPC1, ABHD11, KRT8P37, NPTX1, HNF4G, DGAT2L7P, ARL14,
LINC00507, EFCAB5, TMEM87B, FER1L6-AS1, NOL4L, TERT, PLCE1, ADAP1, HEATR5A, PARP4, GOLM1, SMPD3, MRPS21P9, PRAC1, TMEM164, RHOXF2, PHB1, EFNB2, GSS, TJP3, MIR4653, MST1R, TMEM171, SLC16A1, SPIRE2,
SYTL2, KRT8P32, PLCD3, HOXB6, SPACA4, NDC1, MAP2K6, IGHA2, TKTL2, IL17RE, ITLN1, CHCHD4P4, B3GALT1, SYNJ2BP, VDR, RTCB, KIF16B, HOTTIP, CAPN9, MIR1227, DMBT1, NDUFS3, MROH3P, NAT2, HCN3,
HIGD2A, TRIM10, SNX19P3, RPL22P11, FER1L6, HSD17B11, OR51E2, CDHR2, SLC28A2, CRACD, SNORA11B, LINC00543, GLYATL3, EPCAM, TP53I3, IGKV6D-41, COX4I1, RNF43, COA3, IQGAP3, HNF4A, BATF2, MIGA2, TMEM106C, PLAC8,
TEP1, SLC17A8, FAM204BP, TMX2, MS4A10, PPIAP30, MRM3P2, NPM1P43, GFER, IGHV3-72, RPL31P7, ZNRF2, C1QBP, IGHV7-81, SIPA1L3, REPIN1, MIR5187, COX6C, SPMIP4, PMFBP1, RPL36P16, MTNR1A, FRMD1, CFTR, SCNN1B,
CFL1, SNORA67, PUDP, RNA5SP440, H2AC12, BNIP5, PHB1P8, MIR5094, PRND, GEN1, SLC9A1, RNF186, ITPKA, BCL10, C9orf40, DNAJC11, ACADS, CAPN15, AGPS, GTF2H2, ATP2C2, IGKV2-29, LRPPRC, OR51C1, TPRN,
H4C10P, TONSL, FOXP2, MUC3A, ALPG, LGALS9B, RAD51, IGKV2D-30, FDFT1, CHRNA3, ARFIP1, SNORA70D, TACR2, SNX19P1, CASC8, ZDHHC7, PDE4C, LINC00520, ERN2, C6orf47, ZNF20, KRT8P10, MARS2, AGAP1-IT1, NDUFA9,
LINC00682, FAHD2P1, RPL10P1, CPT2, MIR4775, PFKL, CGN, NUDT22, ACOX1, MIR570, ATP5MC3, SHD, SLC6A21P, NEK3, CHCHD4, TP53TG1, TRIM36-IT1, LRATD1, RALY, COG2, OR7E21P, H1-5, ZNF775, AKAP1, CEBPG,
NR1I2, RPL29P30, MLEC, TEX11, POLRMTP1, RPL7L1P13, STOML2, SNORA5B, FXYD3, PGGT1B, CNGB1, FKBP1AP2, CHP1, RPS26, MCOLN2, HRCT1, VSIG10, ATP5MC1, RBM22P5, LINC00955, HMGA2, GNG13, CD177, CCDC162P, H2AC13,
CNOT11, FTLP12, USP7, NKX2-3, NR6A1, TOR4A, HOXB13, IGLV10-54, DOP1B, CYCS, SGK2, PLS1-AS1, PGBD4P7, HMGCS2, GLRA2, NOXA1, ESRRA, MADCAM1, MARVELD3, HTATIP2, SLC37A1, CDCA8, CLYBL-AS2, CTSA, YBX1P7,
OR52X1P, GMNN, AQP12A, AKR1C3, DGAT1, PDE3B, APOBR, CKB, KLK1, SLC30A10, NHEJ1, SMAGP, GALNT7, CD164, SDHD, TMEM59, GJC1, ABO, AQP12B, DERA, GLOD5, KRCC1, STMN4, RFLNA, QRSL1P1,
IGHV3-79, ADGRA3, HDAC4, A1CF, FAM171A1, GPBP1L1, VSTM2A, CD163L1, IGHV4-80, DIP2C-AS1, PPIC, GBP3, SMPDL3B, GFPT1, SACK1E, ZBED4, CYC1, LARS2, DNAJC15, RPS26P2, CMBL, TRPM5, LINC01548, REG4, TM9SF2,
SMIM15, LMTK2, PLEKHG6, MNX1, SLC44A4, PHB2, MYORG, SLC25A13, KCNV1, TROAP, SLC20A1, TMEM45B, IGHV4-61, ZNF695, SHROOM3, METTL15P3, GINS2, MRM1, STX19, NUS1P3, POU3F4, PTPRH, SCP2, IGHVII-78-1, PAQR5,
NAPRT, BTC, PLCB3, PRKAB1, DDC, ABHD12B, FGF4, KRTAP13-2, SLC4A10, PLPBP, PIP5K1B, LRRC66, IGHV3-74, IGKV2-30, NTPCR, RPL17P44, LIAS, UQCRC1, AKR7A2P1, ZNF69, VSIG2, IGKV1D-16, ABCB11, UCN3, UQCRC2,
OR4D5, COX5A, NDUFB7, GPR39, CLDN3, OR10G9, ATP1A1, MED18, TRPA1, HSD3BP2, RIMKLA, RUSC1-AS1, SLC51A, HSD3B2, REG1B, OSBPL9P1, SLC13A1, GCG, GAS2L3, TIPE1, POM121L2, PPP1R1B, IGKV6D-21, AFG3L2, IGHV3-73,
ZNF215, BMP3, ENPP3, CAAP1, AVL9, SDF4, NPIPB15, KLK3, NT5C3A, RPIA, OR51A9P, FRMPD4, KRTCAP3, METTL2A, HAGLR, SRSF9P1, MYL5, SLC6A19, HNF1A-AS1, SUCLG1, IGHV6-1, KIF13B, FTMT, IGKV1-6, ACTRT1,
PRDX3P2, CCDC68, FDPS, KGD4, DNAAF2, GRAMD4, RPL12P18, OTULINL, ABCD3, CBLIF, GPR82, CCL24, RPL21P6, RNF19B, MUC5B, ABRACL, SNORA77, HMGB3P21, ANAPC15, LINC01555, CHMP6, PGAP3, MVD, SMPDL3A, HCCS,
IGHV3-23, CCDC196, DCAF8L1, COX6B1, IGHV4-55, UQCRFS1P1, SLC39A5, QRFP, CCL28, SAXO6, UBE2FP1, SLC44A3, H4C13, ATP6V0CP1, UQCRH, CECR3, CCDC183, H3C7, PDXDC2P-NPIPB14P, MIR5008, MIER1, HDHD3, LPIN3, TFF1, TMCO1,
PDXDC1, HMGCR, PSMD10P2, PADI2, NDUFV1, IGKV4-1, SLC25A5P6, CORO2A, TXN, ABCC6P2, RPS4XP2, NT5C, INSC, RNVU1-14, IGLV8-61, DAGLA, UCK2, FUT2, NIPSNAP3A, NDUFA10, TMPRSS4, LIPE-AS1, MAPKAPK5-AS1, SLC35F2, RFK,
SLC35A2, LSM4, SPATA31C1, TTC38, NOXO1, IGKV2D-29, GDNF, THG1L, EIF3K, PPP1R36, ALG1L3P, GLOD4, IL23R, TIFAB, XYLB, LINC00842, APOBEC3B, ATP1A1-AS1, NAALADL1, E2F2, LINC02899, HES6, OR6C4, FBXL19-AS1, GSR,
LRRC1, MRPL2, ACOT8, H4C12, BRME1, FIBCD1, ATP5F1B, CKMT1B, ZWINT, IGHV4-59, TNK1, SELENOS, CHCHD4P2, IGLV2-33, RTN4IP1, ARHGAP44, OR56A1, PPP1CC, FBXO34, C9orf152, FDPSP8, PYCARD-AS1, H3C2, FAM177A1, TM9SF3,
SIGLEC25P, ZFP3, SMIM2-AS1, SLC22A23, FUT3, TSPAN6, JOSD1, PTGER4, EHHADH, TAPBPL, MMP15, PXMP2, RPL12P1, CKMT1A, RNVU1-6, ENTREP2, ADCY6, IGLV2-18, RETSAT, RCCD1, SCN9A, IGLV2-11, NADSYN1, CAMK2N1, RAD17P1,
MCRIP2, TTC13, IGHV3-71, CSTF2, B4GALT4-AS1, PPA2, IGLV7-46, CORO1B, AGR3, MBOAT1, NDUFB10, MRPL1, SMIM22, CBLN2, CDC25C, BORA, CYCSP39, MS4A13, FRAT2, MYL6P3, IGKV2-4, MRPS36P1, CDC25A, SOX11, NPIPB7,
KRT18P58, NCR3LG1, CDCA7, H2BC13, TTLL2, LMNB1, PPP1R16A, GDPGP1, GNG3, IGLV2-8, CDK11B, FAM106DP, COX5B, DAND5, IGHV4-4, JCHAIN, MUL1, CARD10, SLC6A18, VPS13A, ZDHHC12, SYNJ2-IT1, GAK, HAUS8, NHSL1,
MYH15, OTC, IGHV1-46, ENTPD6, NIPAL1, ZNF787, EPHA7, ADAMTS14, IGKV1D-12, GSTM4, CHMP1A, TSPAN11, MIR135A1, POLR2H, NDUFS6, GPR119, PHPT1, HMGN2P28, NBEAL1, KIF22, GPR15, FGF5, AIMP2, SPPL2B, ARSL,
DISP2, RASD2, IGLJ2, SMIM2, ADCK5, VSTM5, MIR1307, POC1A, DHRS4, MIR648, FER1L6-AS2, GALM, IGHV3-15, LINC00570, DPYSL5, COX8A, TNFSF13, PRSS3, MAOA, AKR1B1P4, GRTP1, B3GNT3, LIPH, IGHV3-41, ADGRG7,
PROM1, WNK4, CASK, FAM131B, GSTK1, TMEM223, PTPRR, IGKV3D-20, H2AC11, LINC01588, ENGASE, IGHV3-53, SLC18A1, PROSER1, IGKV5-2, KIF15, LINC00940, ASF1B, MTCH2, RMDN2, RDM1, TESMIN, IGHV3-66, TUBB4B, TARS1,
TPD52, UGT1A9, HTR3C, ANKRD36BP2, OR8G7P, GRIN1, PLK1, IGKV1D-17, IGKV3D-15, ATP5ME, IGKV1OR2-1, COX10, CDKN2B, ELOA3DP, CALR4P, KRT8P49, TMEM150B, IGLV2-14, MLIP-AS1, CENPM, RLBP1, IGLJ1, KRTAP5-5, SNORA5A, MAGI3,
ADAM1A, IGLC1, IGLL5, OR5G5P, INF2, MAP2K2, AURKA, IGKV1-16, IGHV5-51, IGKJ5, LRRC3-DT, IGKV3-20, RPL32P33, TMEM177, UBAC1, AGAP1, TOX, CYP2B6, ZNF219, IGHV3-49, PLSCR5, ACSF3, NCLN, UNC13B, CTAGE14P,
H3C8, EHHADH-AS1, CCNB2, GALE, VIPR1-AS1, IGLV4-69, NEK2, PFN1P1, IGHV3-22, B4GALNT3, ARHGAP11B, IGKV1-17, P2RY4, HLA-N, LYPLA1P2, IGHV3-21, MFHAS1

Low expression (182):
NQO2, UBTD1, POU3F2, GCNT1P3, MAD2L2, MIR4492, RFESD, ST3GAL1, GAMT, TPRG1-AS1, HTATSF1P2, BNIP3, WBP2, BNIP3P1, CRNDE, ATP6V1E2, FEN1P1, POLB, TMPRSS11GP, DUX4L8, SLC9A7, STRA8, LINC02692, RFX8, PKD2L2,
AASDHPPT, FAM153B, TRIM8, ZBTB20, HSPA8P9, RTN4RL1, MYMK, HECW2, EEF1DP3, HSPD1P7, ASB18, SYNPO2L, FCN2, UBE2V1P1, MYL3, TRPC5OS, PSMD4P1, IRX3, CYP7B1, CFAP97D1, FSBP, PEBP4, AGBL3, SNORD116-2, BMP10,
AZGP1P2, KRTAP10-2, PGAM1P7, SYT12, ATP11A, HMGB3P7, KRT38, AHCYP5, OPN1LW, BTF3L4P2, VTCN1, CX3CR1, PTGER4P2-CDK2AP2P2, WDFY2, SRRD, CAHM, LGALS7, ZHX2, PALS2, CHRNE, GLUD1P2, LDHAL6CP, PSMB3P2, WBP11P1, MUC19,
OR5E1P, NCKAP5-IT1, CLCN4, CYP1B1, LYPLAL1, SRD5A2, MCFD2, GYPA, PRPS1, SMCO1, FADS1, CYP17A1-AS1, PRR9, HIVEP2, SERPINB10, GNMT, LINC00941, ITGBL1, CEACAMP10, DTNB, FAM89A, ST7, NPM1P5, LINC00229, PRSS35,
MSX1, HIF1A-AS1, KIFC3, CHI3L1, RNU1-11P, SNORD116-7, YBX1P8, GPN3, ACSL4, CDC42P3, RPS7P2, KYAT1, NRBF2P1, GCKR, HBE1, DUX4L9, RDX, YWHAQP7, OPN1MW2, PHYHD1, LY6E, MED6P1, RPL29P33, EIF4BP2, CYP4A11,
GABRA6, KRTAP4-11, ST7-AS2, ARSG, OR13C5, GLUD1P6, LINC00486, HBG2, PLBD2, SULT6B1, ADCY1, C10orf62, KHDC3L, ZNF680, ATP11A-AS1, HMGN1P37, NEIL2, HLA-V, FOXR2, FAM234B, TMEM233, CFAP251, TGFB3, IPMKP1, RPL5P32,
TESC, OR52N2, FAM153CP, PRKAR1A, NPRL3, CERS4, SDAD1P1, ZNF512B, LINC00443, MUCL1, ADSS1, PROSER2-AS1, TNKS2-DT, PANX2, IZUMO1R, UBE2H, HIPK2, CCDC152, UNC45B, CFAP96, KCNE5, GOLGA2P4, BHLHE40, RPL5P27, DYRK3,
WNT9B, ZEB2P1, ALS2, NR2E1, FBXO40, LIM2, MRPL30
